# GALNT7

Organism: Homo sapiens
Source: Enrichr library BioPlex 2017
Set type: proteins that physically interact with the named protein or belong to its complex
Resource: http://bioplex.hms.harvard.edu/

Genes (18):
NCEH1, ANTXR1, CLTCL1, DKKL1, TCTN2, GALNT12, MME, GAA, PLTP, MAN2A2, B3GNT2, DEFA5, RMND1, MPPE1, SLC9A1, ADPGK, REEP5, GALNT4
